Phenotype: Urogenital sinus anomaly
Species: Homo sapiens
Database: Human Phenotype Ontology gene annotations
Description: A rare birth defect in women where the urethra and vagina both open into a common channel.
Identifier: HP:0100779
Parent terms: is a Abnormal vagina morphology; is a Abnormality of the urethra

Genes with this phenotype in their diseases (20):
- AR (androgen receptor): Partial androgen insensitivity syndrome (ORPHA:90797, occasional)
- CHRM3 (cholinergic receptor muscarinic 3): Prune belly syndrome (ORPHA:2970, occasional)
- CYP11A1 (cytochrome P450 family 11 subfamily A member 1): Inherited isolated adrenal insufficiency due to partial CYP11A1 deficiency (ORPHA:289548, very frequent); 46,XY difference of sex development-adrenal insufficiency due to CYP11A1 deficiency (ORPHA:168558, very frequent)
- DHX37 (DEAH-box helicase 37): 46,XY sex reversal 11 (OMIM:273250, 1/9); 46,XY partial gonadal dysgenesis (ORPHA:251510, very frequent)
- FDXR (ferredoxin reductase): multiple mitochondrial dysfunctions syndrome 9B (OMIM:620887, 1/1)
- GATA4 (GATA binding protein 4): 46,XY partial gonadal dysgenesis (ORPHA:251510, very frequent)
- HSD17B3 (hydroxysteroid 17-beta dehydrogenase 3): 46,XY difference of sex development due to 17-beta-hydroxysteroid dehydrogenase 3 deficiency (ORPHA:752, frequent)
- MAP3K1 (mitogen-activated protein kinase kinase kinase 1): 46,XY partial gonadal dysgenesis (ORPHA:251510, very frequent)
- MKKS (MKKS centrosomal shuttling protein): McKusick-Kaufman syndrome (ORPHA:2473, frequent)
- NR0B1 (nuclear receptor subfamily 0 group B member 1): 46,XY partial gonadal dysgenesis (ORPHA:251510, very frequent)
- NR2F2 (nuclear receptor subfamily 2 group F member 2): 46,xx sex reversal 5 (OMIM:618901, 1/3)
- NR5A1 (nuclear receptor subfamily 5 group A member 1): 46,XX ovotesticular difference of sex development (ORPHA:2138, very frequent); 46,XY partial gonadal dysgenesis (ORPHA:251510, very frequent)
- PPP1R12A (protein phosphatase 1 regulatory subunit 12A): genitourinary and/or brain malformation syndrome (OMIM:618820, 2/8)
- SOX9 (SRY-box transcription factor 9): 46,XX ovotesticular difference of sex development (ORPHA:2138, very frequent); 46,XY partial gonadal dysgenesis (ORPHA:251510, very frequent)
- SRD5A2 (steroid 5 alpha-reductase 2): 46,XY difference of sex development due to 5-alpha-reductase 2 deficiency (ORPHA:753, very frequent)
- SRY (sex determining region Y): 46,XX ovotesticular difference of sex development (ORPHA:2138, very frequent); 45,X/46,XY mixed gonadal dysgenesis (ORPHA:1772, frequent); 46,XY partial gonadal dysgenesis (ORPHA:251510, very frequent)
- VAMP7 (vesicle associated membrane protein 7): 46,XY partial gonadal dysgenesis (ORPHA:251510, very frequent)
- WT1 (WT1 transcription factor): 46,XY partial gonadal dysgenesis (ORPHA:251510, very frequent)
- WWOX (WW domain containing oxidoreductase): 46,XY partial gonadal dysgenesis (ORPHA:251510, very frequent)
- ZFPM2 (zinc finger protein, FOG family member 2): 46,XY partial gonadal dysgenesis (ORPHA:251510, very frequent)
